# CHD5

Organism: Homo sapiens
Source: miEAA, miRTarBase mature

microRNAs (15):
- hsa-miR-1256
- hsa-miR-204-5p
- hsa-miR-211-5p
- hsa-miR-2355-3p
- hsa-miR-329-5p
- hsa-miR-4446-5p
- hsa-miR-4464
- hsa-miR-4646-3p
- hsa-miR-4748
- hsa-miR-4755-5p
- hsa-miR-5006-3p
- hsa-miR-615-3p
- hsa-miR-623
- hsa-miR-6832-3p
- hsa-miR-744-5p
